Organism: Sus scrofa
Source: Gene Ontology annotations
Aspect: biological process
Evidence codes: IBA biological aspect of ancestor; IEA electronic annotation

Genes annotated directly: involved in, IBA (4):
TBC1D12, RNF5, A0A4X1SMP0, LOC110258247

Genes annotated directly: involved in, IEA (6):
- UBQLN2 (ubiquilin 2)
- IFT20 (intraflagellar transport 20)
- MTMR3 (myotubularin related protein 3)
- MTOR (mechanistic target of rapamycin kinase)
- CHEK2 (checkpoint kinase 2)
- PIKFYVE (phosphoinositide kinase, FYVE-type zinc finger containing)

Further genes annotated to more specific terms (28):
- MTM1 (myotubularin 1)
- RALB (RAS like proto-oncogene B)
- RAB3GAP2 (RAB3 GTPase activating non-catalytic protein subunit 2)
- ATG2A (autophagy related 2A)
- SNX18 (sorting nexin 18)
- FEZ2 (fasciculation and elongation protein zeta 2)
- FEZ1 (fasciculation and elongation protein zeta 1)
- USP33 (ubiquitin specific peptidase 33)
- PIP4K2A (phosphatidylinositol-5-phosphate 4-kinase type 2 alpha)
- PIP4K2C (phosphatidylinositol-5-phosphate 4-kinase type 2 gamma)
- SNX30 (sorting nexin family member 30)
- SH3GLB1 (SH3 domain containing GRB2 like, endophilin B1)
- PIP4K2B (phosphatidylinositol-5-phosphate 4-kinase type 2 beta)
- PINK1 (PTEN induced kinase 1)
- ATM (ATM serine/threonine kinase)
- RAB3GAP1 (RAB3 GTPase activating protein catalytic subunit 1)
- WIPI1 (WD repeat domain, phosphoinositide interacting 1)
- WDR45 (WD repeat domain 45)
- SMCR8 (SMCR8-C9orf72 complex subunit)
- LRSAM1 (leucine rich repeat and sterile alpha motif containing 1)
- NUPR1 (nuclear protein 1, transcriptional regulator)
- SNX7 (sorting nexin 7)
- ELAPOR1 (endosome-lysosome associated apoptosis and autophagy regulator 1)
- SNX4 (sorting nexin 4)
- TMEM39A (transmembrane protein 39A)
- LRRK2 (leucine rich repeat kinase 2)
- TRIM32 (tripartite motif containing 32)
- PHF23 (PHD finger protein 23)

GO term: regulation of autophagosome assembly
Any process that modulates the frequency, rate or extent of autophagosome assembly.
Identifier: GO:2000785
Synonyms: regulation of autophagic vacuole assembly; regulation of autophagosome biosynthesis; regulation of autophagosome formation
Parent terms: is a regulation of vacuole organization; is a regulation of organelle assembly
Regulates: regulates autophagosome assembly
Child terms with annotated genes: negative regulation of autophagosome assembly (9); positive regulation of autophagosome assembly (20)
